Organism: Mus musculus (genes given as human orthologs)
Source: Harmonizome dataset Allen Brain Atlas Adult Mouse Brain Tissue Gene Expression Profiles
Set type: tissue
Association: gene-tissue associations by differential expression of gene across tissues
Measurement: gene expression by in situ hybridization

High expression (1080):
ADCY10, TBC1D5, SH2D4A, CTH, RASEF, CBY2, F11, ING1, TPRKB, CDCA4, CD46, FBXO27, SLIRP, LCN10, PHKG1, ART5, ANKRD60, VWC2L, AIMP1, SLC6A16, GGN, SLX4, LZIC, PDZK1, STAB2,
PIGT, DYNLT2B, TFEC, DCP2, USP31, DEPDC7, ANGPTL6, KDM5D, BBC3, ZFP3, BRICD5, LSP1, PBRM1, CRISPLD2, TBC1D15, ZNF654, MTDH, CR1L, MAP4K5, SLC4A8, GPX5, NUDT15, HAO1, LRRIQ4, FADS3,
ATG14, PIGB, EME1, RPUSD1, FKTN, MIXL1, DCUN1D3, HOXC6, TAAR9, MSGN1, CLN8, PAK4, ADAMDEC1, ASB11, ZBTB7C, SAT2, OR51I2, NMRAL1, WNT16, ATP6V0A1, RHOV, SRPRB, FOLR2, FAM111A, DHX37,
MOSPD3, RGSL1, GRIN1, FSAF1, SMU1, ZHX3, NKIRAS2, LY6G6C, WNT4, COQ3, HELT, GFUS, PLXNB3, ZCCHC17, MRM3, PNCK, TMEM252, HMGXB3, FOXO4, IKBKG, HNF1B, DDX60, CRPPA, LIG1, CMTM2,
LY75, TBX15, BICD1, STIL, CENPI, WDR89, MBL2, TCEA3, GCK, BCAS3, ZNF329, PGAP3, TMEM139, KIF26B, KLHL18, SPDYA, SRP54, USP5, PRKD1, PAPSS1, OLFM4, AAMDC, MRPL19, EIF5, GK5,
HELB, MPP1, NYNRIN, SZT2, NEURL1B, PPP2R1B, FBXO28, CCR2, CAPN3, PTPRT, CMPK2, CDC42BPB, NKAPL, DESI2, PAX7, ARAP3, ECM1, DTD1, ZNHIT1, SPDL1, GPR157, NAT1, RND1, FOXD2, HABP4,
YWHAZ, MMRN2, PI4K2B, TYMS, KIAA0319, TMEM39A, NUS1, BPIFA3, ATP2C2, PRLHR, CIMIP2B, DYDC1, THTPA, GHRH, ZNF142, FUCA2, PYGO2, LCOR, APLP1, EPHB3, COL2A1, PIGZ, ZFP2, TRIOBP, PRR18,
SCARB1, RSAD2, PRSS21, GRK2, SYMPK, KCNA7, KCNA10, MYL1, ERI2, KARS1, PRSS42P, PRRX2, LRRN4, VPS41, SNX19, TLR5, PEX11A, KCNS3, KLF1, TNFSF14, FOXI2, BLMH, GTF3C6, SMG6, PSMF1,
RASSF5, VSX2, PIGQ, MIMS1, NOD2, RRM1, KNOP1, CIDEC, SLC39A6, GPR155, PPP2R3C, GPBP1L1, ANKRD61, SLC35B3, C1QL4, PINX1, C16orf86, KRT73, TEFM, PIKFYVE, PRKAA1, DNAJC9, GUCY1A2, TMT1A, NLRP10,
PLK3, ZNF251, TMCO5A, TBXT, ZBTB35, MREG, HOXB3, RARA, ARID3A, CBY3, CNDP2, RABGAP1, SMG8, FAIM2, OAS3, HJURP, ZBTB40, PCSK7, GGT6, FASTKD1, FANCA, TGFBR3, TYR, NEB, IRX1,
METTL24, MGME1, FST, BHMT2, NAIF1, LIN52, IL33, LVRN, SLC34A2, TRIP6, MRPS6, C12orf60, GHSR, LEPROTL1, MEOX1, MTF1, ZBTB1, TAPBP, IL21, MIF, ESRP2, RRM2, TRIM72, PCDHGB1, RNF168,
SLC25A25, PDCD11, SPMIP10, UNCX, FAM174A, JAG2, NT5DC1, H3C8, ZNF326, PLEKHM3, ST8SIA4, RAF1, PTGDR2, AGK, PHOX2A, ANKLE1, CD48, ERICH6, TFAP2D, HDHD2, HMGA1, WNT2B, TULP4, RUSF1, EXOSC1,
GLB1L3, ARHGEF12, DGLUCY, STX11, ENAH, NR1D1, ZNF707, COG3, ADGRG6, AK3, NXNL2, ZNF605, BRCA2, OSTC, EIF3F, ABRAXAS2, ERAS, EI24, TAAR2, MRPS22, TGM5, HOXB2, CYSLTR1, LLGL1, FBXO33,
APC2, COPG2, SCAND1, TMEM62, KRT12, ESF1, SAR1B, LMAN2, C4orf50, NSMAF, TYMP, STOX1, RASL12, ADORA3, SHE, MYLK4, FBXO46, ASB5, ARHGEF10, MXD3, ARHGEF1, C10orf71, GNE, CEP164, C1QBP,
TECR, THAP12, IMP3, APOL6, MRE11, TMEM171, EIF3D, METTL15, FGF20, RAI1, SLC5A6, OLIG3, TNFRSF10A, PSTPIP2, FBXO31, RWDD3, EBAG9, TAS2R38, IHH, ANO4, ARMCX5, USP35, SPATA7, SEMA4C, XPNPEP2,
DUT, TMC4, ADGRE1, SPO11, CDC5L, BEND3, MORC1, RD3, DENR, TARM1, RNMT, EFNA3, MPHOSPH8, HS6ST1, SIGLEC9, PRG3, BBOX1, DMRT3, NUDT18, BMPR2, SLC35A5, DPP9, INTS11, SRARP, POU2AF3,
LOC100505478, HES2, CDKN2D, WNT6, DOP1B, TRAF2, GLT1D1, CLHC1, AQP9, DIPK1A, SYN1, PIGX, OR14J1, ZMPSTE24, SLC30A5, LRRC73, PLCD1, ACBD3, KCNA3, CRLF2, CLEC14A, GALNT12, TAB1, GPER1, ERMARD,
TTC9C, GLYAT, VPS35L, ZNF579, MDP1, EPHB2, CCR6, VPS37A, RTL8C, FLOT2, DHDDS, PGP, VIP, XRCC2, KLHL12, GHR, MBD3L1, SLC26A6, LMF1, NME2, PAX9, SH2D1B, STK31, IPMK, EML1,
LEPROT, BRS3, VDAC3, DOK4, CRYZ, NRF1, NPR3, E2F6, RBIS, DUSP2, SPRR1A, KMT2B, MRPL39, ZNF518A, SLC12A8, NFAM1, KLHL29, ABCC2, COQ5, EHD4, PEX16, S1PR4, WFIKKN1, XKR8, DTL,
MOCS2, MTOR, TPCN2, DDIT4, SDR39U1, DPY19L2, PKD1L3, NCKIPSD, JADE3, MRPL4, MUL1, STK10, ATP4A, FAM181B, C12orf43, APOA5, PKNOX1, KXD1, TLCD3A, IFT74, EIF2AK1, BCL6B, GPR150, VGF, CNDP1,
LRRCC1, CPEB3, YLPM1, CCDC174, WDR70, WDR31, PRELID3A, BRAT1, EPPK1, TCERG1L, MID1, NAPEPLD, CASP8AP2, CCDC134, DND1, YIPF7, GPAT4, SLC23A3, PHF6, SCAMP3, UBE2N, GEMIN5, SLA2, ACAD9, CTSW,
BMAL2, PNLIPRP1, SLC25A40, PAM16, NRG3, RBM41, LDOC1, SSBP3, DENND2C, TMEM216, HOXB5, PEX14, RIGI, BICDL1, BCAS2, NAA10, MED30, MVD, DDR1, EPHX3, PRPS1L1, ABHD12, KAT5, R3HDML, MZT1,
FAM170B, SSTR3, PLD2, MMP19, SIK3, SPZ1, WASHC1, ZNF24, SLC12A7, HS3ST1, JAK3, DAD1, CYP26B1, SNAP47, ARL8A, EDEM1, ZBTB7B, MAD1L1, WNT10B, CCDC9B, MAEL, BMP5, LOC100130301, MKRN3, GIMAP8,
HOXB6, NOX1, LGALS9B, NOXA1, PAX4, FARSB, SLC36A4, ACTR5, TTC27, PRIM1, GALNT4, DNMT3A, GADD45GIP1, SNAP25, ARRDC2, CNTNAP1, SYNRG, FAM199X, MYPOP, BUB1B, NDUFA6, UROS, TFRC, PLA2G4D, FBXL15,
LRRC20, LOC100132146, HOXC9, ZNF319, PAPLN, GPX2, ATG12, LMNB1, HNRNPF, CAPN5, NAP1L2, USP8, FDX1, TUBB4A, S100A4, TIGD4, TRMO, LHFPL1, CHRNA7, FCRL1, LCP2, YWHAH, SLC38A2, PKP4, GARIN2,
GSTM3, VSNL1, CCT6A, NUAK2, TRPV6, NEURL2, UNC93A, LHFPL3, CLCA4, RANBP10, PYCR2, TMEM225, FZD6, ZNF618, NFIA, SLC34A1, TOR1AIP1, SMIM23, VRTN, GPATCH2L, DNAJC1, ATG5, CHRNA9, PCYT1B, E4F1,
DDX11, NAE1, ZBTB7A, ITGA10, TBK1, BEND7, DNAAF6, PIGG, STX19, HCK, CCDC83, RNF157, CCDC63, LASP1, CCR5, ADAM17, BNIPL, TM2D1, SLC11A2, SYN3, TPD52L2, ZMAT2, PPHLN1, STARD9, UBQLN2,
TRPM2, ASTE1, TAT, SLC25A36, USP18, MFSD2B, ACP1, GSPT2, RPAP1, MTF2, LMX1A, USP33, RNF6, ABCC1, DMXL1, ARID1A, DNAI7, HOXC5, RAP2C, NCOA7, TOMM20, C2CD4A, UFC1, SLC2A3, EAF1,
CDRT4, PHKG2, CSDE1, CCDC43, CLTB, C1orf52, STK33, FGF6, RAB3A, GDI2, TRMT10A, CDK10, H1-8, PLEKHN1, TJP3, G0S2, TSC22D4, SYNCRIP, BMP2K, VPS4A, IGDCC4, KYAT3, CACNG4, FAM217A, MRPL58,
MAP4K4, MTHFD2, ENY2, SLC25A10, POLR3A, KANK1, CACUL1, PRR32, VPS29, TUBB1, DEXI, TRMT61A, ATIC, PREP, HGH1, ARL4C, MSH2, NDUFB8, TRIP4, MLANA, TTC34, SNTA1, POLR1B, BAG2, DRG1,
SC5D, EIF4G3, UBE2R2, DMP1, TCIRG1, ITPKC, NUDCD1, RELA, TEAD1, TYW3, AQP11, AANAT, SLC27A2, MCM9, PLAA, ANKRD28, AGBL1, NOD1, C4orf33, MRPL37, STXBP1, FLT1, PLG, BBS2, HOXC4,
FOXR1, KIN, GATM, COPA, PHETA2, OR51S1, ANGPTL2, PLAC8, KCNJ1, LIMK2, GAN, XRN1, TRIM36, FGL1, COIL, PDPN, FRMPD1, ADAM9, ADGRF1, TSPO, HS6ST2, SMCO1, SIGMAR1, MAFG, SLC1A7,
NKPD1, HYLS1, CWC22, HACD1, PATJ, DPEP3, IGSF6, PARD6A, PARP16, SH3GL1, EIF1B, NCF1, ZFP36, UPF3A, TNFRSF12A, EVI2B, PTPN9, CNTN2, KLHL26, ZW10, ADAM23, VSIG1, DLL4, ATP6V1E1, FFAR4,
PXN, PHEX, DNAJB14, ERVFRD-1, TIMM23, UBD, KIF5B, NFATC2IP, CCDC47, PDE8A, TMEM25, PEBP4, ZNF35, NOL11, AFG1L, RND2, KLHL24, PPIE, FAM168B, IPO4, RBP2, PSMD11, PDE11A, MSTN, BICC1,
AVL9, EEF1E1, BMPER, KCP, MYBL1, ALPL, MAP1LC3B, SLC7A13, MAP2, RBAK, TCP11L1, FECH, UBALD1, UBE2V1, DCUN1D1, PTCD2, ANKIB1, TRIM10, WDR12, LYPD3, MPPE1, IGSF23, ATP6V1B2, CCM2, DRD3,
INSC, FAM162B, SOX11, SNRPB2, LIPE, ABHD14A, CPLX1, HOXA2, YWHAQ, GPAA1, B4GALNT3, WNT3, ASB6, FOXD3, RTN2, KMT2A, NSDHL, PTPRM, ZNF502, HLX, BMAL1, GBP6, SMG9, TRIM56, LRRC14,
AGRN, ADGRV1, TYW2, USHBP1, CENPP, HINT2, COA4, CDHR5, SRMS, ENTR1, RGS10, CRBN, VSIG10L, MED23, OARD1, ETV3, UBA7, BRWD1, TG, FBXO7, TREX1, NAA80, TRIM2, RXFP4, TIMCC,
BPIFA1, LMOD3, MLXIPL, TRIM59, TTC39B, PLBD2, R3HCC1L, CDKN2B, NCS1, WNT8A, SLC2A4, AP1S2, CRYGB, VASH2, ANKAR, BCAR1, WDR64, BTD, TMEM192, MARCHF8, SOS1, ALDH1L1, PARG, FSHB, CYP4F8,
KPNA6, PRKAR2A, SLC39A9, PRKDC, KRT35, DIO1, AURKC, SLC5A1, RASSF7, HAS3, MSH6, CAMTA1, FTO, ATF3, TAOK3, SLC19A2, TCFL5, TLR8, TK1, NARS1, SEMA4F, TBX3, HOXA9, PAQR9, MDGA1,
IBA57, ATXN2, TUBD1, SCN4A, SLC26A8, CYP4A11, PROX2, SPACA7, LOC100129361, AGA, LGI3, PAX8, ADAM32, SLC2A6, PSMA7, TTI2, HDAC10, MBNL1, ZNF764, FNTA, PEX11B, LIPT2, PNKD, SEC31A, PDLIM2,
ABCC9, TGFB3, RNF208, MROH6, GNA13, GORASP2, P2RX2, UGT1A4, HSCB, ZBTB18, TXLNG, ARHGEF28, CELA1, STOML2, ENTPD8, ADAMTS14, TPI1, PLSCR5, CROT, GYS1, CCDC13, BPNT2, VEPH1, SHROOM2, LATS1,
SERPINA3, CAMKK1, MYB, TXNDC9, SMARCA2, UBE2D2, SLCO4C1, MAP3K9, WDR35, ARHGAP35, STAG2, DOCK8, MAVS, CALCRL, PRPF18, RDH10, STX8, SUV39H2, MESP2, NCDN, ANKRD46, PCP2, GART, CTF1, MTBP,
DCK, ELOA, OR6B1, PTRHD1, INA, SLC5A2, ATP6V0B, THOC7, BMPR1B, EIF2S3, APMAP, POC5, ARL2, PARN, GTF2H4, MC3R, SPDEF, UBLCP1, SLBP, SNURF, NPAT, PSMC6, GORAB, KCNIP1, ATRX,
ASIC1, FREM2, HAGHL, SLC22A24, RAG1

Low expression (518):
PRKRIP1, WIPF1, PLEKHG6, SLC15A2, PXDN, CLPS, ZFP42, DNAJC4, SNRNP25, F3, ATAD1, ELMO2, MAU2, NDUFAF3, FAM180A, APOLD1, MFAP3, MCRIP1, MEP1A, ST18, ZNF346, CHCHD6, EGFL7, KMT5B, KANSL1,
AGXT, AUP1, NEURL3, DERA, PRR14, SLAMF6, NPEPPS, TRAM1, VPS45, MED7, SERPINA1, LPO, AMMECR1L, LXN, ALAS1, DARS2, UBE2T, ESYT2, ANKRD23, STAT6, RYR1, ASPH, IVNS1ABP, EEF1G, SHTN1,
TAFA3, TOM1, DOLPP1, SCYL3, ZMAT5, RPL11, B3GNT3, ZNF296, USP24, NAGPA, ITM2B, CLCA1, DGKG, TOMM6, HOOK2, BNIP2, SDCCAG8, PHF23, MED29, ST8SIA6, MYLIP, TRAFD1, ZNF334, CPPED1, VMAC,
KDM5B, ST6GAL2, LRRC42, SAXO5, SLC22A3, MATN4, CABP5, CYBB, TAGAP, NME7, SDHC, SULF2, CCNJ, F2RL1, RNASE1, SIKE1, CPLX4, SSR3, KCTD17, ZFP36L1, GNB1, GLB1L2, IGFBP5, ARSK, API5,
COMMD3, CCDC89, KRAS, RFC1, TTYH1, SAMD5, ENOX1, OR52I2, CCNG1, WWTR1, MEGF6, SH3RF2, MTFR1L, PIK3R6, SIRT3, NEDD8, LIPN, LBH, CTNND1, CA4, TAOK1, SUZ12, TSNAX, C17orf58, LZTR1,
BAP1, CD53, SPMAP1, ZC3H10, TMCO6, FLCN, DNAI4, SAYSD1, MTERF4, GFOD1, SNRNP35, LIMA1, ZMYND11, EXOSC7, MYL6B, CNOT6L, CCNK, AMACR, DLG5, KRT79, CSTF3, SPATA2, ZDHHC23, WBP4, SPCS1,
FERMT1, MYCBPAP, CDCA3, ZNF717, INMT, BTBD6, PLEKHA4, EPB41L2, VPS8, IRX4, AMZ2, IK, ZFPM2, HNRNPLL, MAMDC2, ETF1, MAST3, EBP, MTG2, VPS52, MED25, LYSMD4, NXPH3, REEP3, TMEM119,
TMBIM6, MARVELD3, DCAF13, ZBTB11, SRPX2, INHA, CES4A, FIRRM, ABRAXAS1, TACC3, NAB1, MMADHC, UBE2I, SLC17A5, C3orf18, GAPVD1, PARVG, SENP6, HACL2, YJU2, MACROH2A1, TMC8, MCUR1, ADIPOQ, DUSP12,
TMEM132A, CAV3, ZCWPW1, RPL22, RPAIN, PSMD3, ARHGAP20, PAPSS2, MOGAT2, ROM1, PLA2G2F, OTUD4, UBE2H, KLF15, LLGL2, CUL7, SLC25A42, AZGP1, NUCKS1, SUPT4H1, EDEM3, PPM1B, VTI1B, GRAP2, BCO1,
SPAM1, FKBP1A, CASP7, UBL7, ACAD8, IGSF3, MRPL33, SDK2, OSBPL3, ALDH6A1, NAGA, TMT1B, CD79A, EFCAB7, MCFD2, EMSY, ADNP2, AGFG1, SPP2, MICOS13, RETSAT, TRAF1, ILK, FRMPD4, TYROBP,
ACADVL, MMP12, ADAMTSL1, STAT5B, PCDHGC3, SYDE2, RGS7BP, SCAMP4, THYN1, HABP2, KDM3A, FCGR2A, CDHR2, CERT1, KCNMB2, NDUFS4, HNRNPH1, CDC42EP1, NARS2, NUDC, TREM1, PDX1, SKA2, SMC6, SDC3,
SECISBP2L, CASR, COX17, PRDX6, PCMTD2, PKM, SHANK3, MATCAP1, MRPS16, TOP1MT, NT5DC2, RNF24, CCL22, C7orf25, SLC6A19, INTS4, SLC38A10, FLAD1, SACK1G, LACTB2, ADH1C, MLF2, TUBGCP5, RILPL2, PLCL2,
TRIB2, SMIM24, EXOSC10, CDIPT, POP1, DCAF12L2, SLC16A11, STK32C, RCBTB1, MADD, FBXW5, LEMD2, R3HDM2, PQBP1, ANAPC16, STK4, PCDHGA3, LRRC24, RPL13, NNAT, EXOC3, PSD2, ALDH3A2, DCTN5, SUCO,
BIRC7, ATG13, FUNDC2, DDX41, CLIC3, SRSF6, C11orf68, TRAM1L1, TMED7, FMO1, HSD17B10, OR4D6, PRR3, EPM2AIP1, RTL6, APIP, IL34, RAG2, FERMT2, ASPSCR1, PRSS23, PLEKHO2, BATF3, APPL2, UPP1,
SLC68A1, NPM3, MRPL36, ELL, TEX56P, PES1, ZNF644, EXOC4, CILK1, PHAF1, HMGCS2, TBCCD1, PDE5A, UBE4A, AP3M2, PRPS2, DENND1C, ITPRIPL2, SELL, HOXC10, TERT, OR9Q1, AMN1, CBFA2T3, SYCP2,
RNASEK, ATP6V1F, PMM2, KRT5, TNPO2, TEX38, HNRNPDL, TXNRD2, RDH5, SYT17, CA13, CIMIP4, ATN1, CHMP7, IL9R, SELPLG, TTC8, VPS26A, FAM20B, RSBN1, RAC1, COTL1, PCBP4, DDO, CNOT9,
REEP2, GPR141, ZFAND6, CDK5R2, ZSWIM1, TRIM17, RPRM, ZNF280D, CES3, CDK17, LRRK2, MAP2K1, SEC63, RP1L1, CUL2, CASQ2, RTL4, ZNF436, METTL16, EXT2, TRPT1, SPRED1, KCNK16, CCDC28A, DYNLRB2,
BMP15, NABP2, SAP130, MYO1B, HOATZ, METTL8, UCP2, NOL4L, LRRC3B, NCOA3, ELAPOR1, ECT2, IFT38, EBI3, CREG1, MLLT3, WDR83, NECTIN2, CLBA1, NFIX, SENP3, CNOT10, IRF4, ZPR1, ARIH2,
B3GAT1, GGA1, TTPA, CDC40, FGF5, HYAL3, SDS, GRID2, RPA2, SND1, HSF5, ZNF565, PLA2G15, PNP, RHOD, DCAF12, EFCAB5, APBA3, STXBP4, PLPPR1, OAF, HBS1L, BLK, LRRC56, SPATS2,
PHLDA1, DNAJB11, HNRNPU, EIF3M, FABP3, CSTPP1, S100A3, DDX24, PRR23A, GPR33, ANPEP, VOPP1, FILIP1, ARHGAP1, SELENOW, PHPT1, CYB561, MRPL27, PRPF6, SLC16A13, PRPF19, EFHB, TMEM167B, ZRANB3, ST14,
EMC3, XAB2, RAD9A, KMT2C, CCL2, SNX2, LRRTM1, COL22A1, TMEFF2, RPE, ARID4A, KDELR1, CAVIN3, HMG20A, BROX, LUM, EIF3B, SCLY

Set: intermediate stratum of r10Tr
